GO term: regulation of cell adhesion
Species: Candida tropicalis MYA-3404
Database: Gene Ontology annotations
Description: Any process that modulates the frequency, rate or extent of attachment of a cell to another cell or to the extracellular matrix.
Identifier: GO:0030155
Parent terms: is a regulation of cellular process
Regulates: regulates cell adhesion
Child terms with annotated genes: negative regulation of cell adhesion (9); regulation of cell-substrate adhesion (30); regulation of cell-cell adhesion (7); positive regulation of cell adhesion (30)
Aspect: biological process
Evidence codes: IEA electronic annotation

Genes annotated directly (1):
- UME6 (Zn(II)2Cys6 transcription factor UME6): acts upstream of or within, IEA

Further genes annotated to more specific terms (39):
TRY6, BCR1, SUC1, FCR3, TPS2, ARG81, SUB2, TAF14, ACE2, AHR1, ZCF39, RFX1, NOT3, PGA13, TRY5, GAL10, CRK1, ZCF31, WAR1, SNF5, TRY3, CRZ2, CAS5, UGA33, FGR27,
CHS7, ZCF8, TRY4, CZF1, CTRG_04509, ZNC1, LEU3, CHK1, MRR2, DAL81, ADA2, SFL2, MET4, TPK1
